Organism: Homo sapiens
Source: Harmonizome dataset NURSA Protein Complexes
Set type: protein complex
Association: protein-protein complex associations by identification of protein in complex recovered using IP-MS
Measurement: protein complex by immuno-precipitation followed by mass spectrometry

Genes (46):
- CDC16 (cell division cycle 16)
- ANAPC5 (anaphase promoting complex subunit 5)
- ILF2 (interleukin enhancer binding factor 2)
- TOP2B (DNA topoisomerase II beta)
- TARDBP (TAR DNA binding protein)
- KPNB1 (karyopherin subunit beta 1)
- H2AC8 (H2A clustered histone 8)
- HSPA8 (heat shock protein family A (Hsp70) member 8)
- VIM (vimentin)
- H2BC10 (H2B clustered histone 10)
- CDC23 (cell division cycle 23)
- EIF4A1 (eukaryotic translation initiation factor 4A1)
- ILF3 (interleukin enhancer binding factor 3)
- TUBA1B (tubulin alpha 1b)
- LMNA (lamin A/C)
- TUBB4B (tubulin beta 4B class IVb)
- PCBP2 (poly(rC) binding protein 2)
- TUBA4A (tubulin alpha 4a)
- MATR3 (matrin 3)
- SFPQ (splicing factor proline and glutamine rich)
- HSPA5 (heat shock protein family A (Hsp70) member 5)
- HSPA1B (heat shock protein family A (Hsp70) member 1B)
- EEF1A2 (eukaryotic translation elongation factor 1 alpha 2)
- NUMA1 (nuclear mitotic apparatus protein 1)
- ANAPC1 (anaphase promoting complex subunit 1)
- DPY30 (dpy-30 histone methyltransferase complex regulatory subunit)
- RUVBL1 (RuvB like AAA ATPase 1)
- PCBP1 (poly(rC) binding protein 1)
- WDR5 (WD repeat domain 5)
- HSP90AB1 (heat shock protein 90 alpha family class B member 1)
- ANAPC2 (anaphase promoting complex subunit 2)
- RPS14 (ribosomal protein S14)
- DDX5 (DEAD-box helicase 5)
- HSP90AA1 (heat shock protein 90 alpha family class A member 1)
- ANAPC7 (anaphase promoting complex subunit 7)
- NDRG1 (N-myc downstream regulated 1)
- HSPD1 (heat shock protein family D (Hsp60) member 1)
- TUBA3E (tubulin alpha 3e)
- ANAPC4 (anaphase promoting complex subunit 4)
- EIF4A3 (eukaryotic translation initiation factor 4A3)
- CDC27 (cell division cycle 27)
- RBBP5 (RB binding protein 5, histone lysine methyltransferase complex subunit)
- ELAVL1 (ELAV like RNA binding protein 1)
- ASH2L (ASH2 like, histone lysine methyltransferase complex subunit)
- TUBB (tubulin beta class I)
- RPL8 (ribosomal protein L8)

Set: BL1285 (ASH2L)
